Organism: Homo sapiens
Source: ChIP-Atlas target genes
Method: ChIP-seq peaks within 1 kb of the transcription start site, averaged over public experiments; at most 1,000 genes are listed

Genes ranked by mean peak score (170):
ZNF773, TNFRSF8, TMEM114, CRTAM, ARFGEF2, MLEC, SDR42E2, IFNAR1, OR10G6, RASD2, TRPV4, HSPE1-MOB4, HSPE1, HSPD1, MTRNR2L8, NECAB2, DBNDD1, CASP14, BTN2A2, FXYD2, IL6ST, RTEL1, CLIC2, CASP7, LGR6,
IGSF10, USP17L5, USP17L30, USP17L29, USP17L28, USP17L27, USP17L26, USP17L25, USP17L24, SPRING1, RNFT2, SH3GL3, MICOS13, HSD11B1L, BCAS3, TBX2, KISS1, NPEPL1, BPIFB4, ASGR2, EEF1A1, NHSL1, RGPD2, RGPD1, MGAT4C,
PRLH, RAB7B, C2CD2, COL6A1, APPBP2, CCDC187, SFTPB, CRLF2, PTPN13, LCE3A, PTAFR, ESPNL, TAS1R2, PMP22, SELL, PRKAR1A, TRIM37, OR5M11, ERICH6, THOC7, ATXN7, ATP2C1, PPM1D, BRIP1, SPATC1L,
ATP9A, TANC2, FOXK1, EBI3, CD300A, POLR2G, MOB1B, ADGRG1, IDS, AJUBA, NUP214, UBE2QL1, FOXS1, NEUROG2, BRD7, IL7, TMEM53, ARMH1, USP17L18, USP17L11, ADAMTS9, SEC13, TUBD1, RPS6KB1, STAT6,
SYNE1, ZNF419, USP32, PEX2, CIMIP3, GUCA1A, OR2J3, TGM2, FGD3, TRAPPC9, HPCAL1, OR10G8, ZNF613, DHX40, WFIKKN1, SPACA6, MC5R, NME1-NME2, NME1, CHRNA7, HAPLN4, ZNF529, NME2, IL38, STX16,
TBX1, SNX8, P3R3URF-PIK3R3, P3R3URF, SRSF3, HNRNPA2B1, CBX3, PHKG2, SLC13A2, YTHDF2, PDE4DIP, SNX32, GABARAP, KLF10, HSPA6, TMEM98, SEC11A, MTRNR2L2, PRRC2A, CST11, MTRES1, FKBP8, SPRR2B, TOMM40, EIF4EBP1,
BCAS2, DNMT3B, GPR137, ZNF687, PTPN1, CCND1, G3BP1, AR, ERBB2, CDC25A, NONO, CPS1, CD44, CDKN1A, ABCB1, NOTCH4, MMP14, KDR, EGFR, ABCB5

Factor: YBX1 (Y-box binding protein 1)
